Organism: Mus musculus
Source: MSigDB 2026.2.Mm, Mammalian Phenotype Ontology

Members (182):
Abcg1, Abhd11, Abhd6, Acot11, Adam29, Adcy3, Adig, Adipor2, Aebp1, Agtr2, Ahnak, Ahsg, Akt1, Akt2, Alkal2, Apol6, Arhgef11, Arid5b, Arrdc3, Arv1, Bcat2, Bmal1, C1qtnf1, Cacna1b, Cacna1g,
Camkk2, Cav1, Cbl, Ccdc92, Cers6, Chchd4, Cidec, Clpp, Clstn3, Cmklr2, Cnot3, Cnot6l, Cnpy2, Cnr1, Col1a1, Col5a3, Crbn, Creb3, Crebbp, Crtc3, Cyth3, Dennd5b, Dgat1, Dok1, Dusp1,
Epm2aip1, Eprs1, Esrra, Fabp2, Fabp5, Fbn1, Foxa3, Foxo6, Foxs1, Fto, G0s2, Galp, Gatm, Gcgr, Gdf3, Ghsr, Gm16364, Gpat3, Gpd2, Gpr21, Gpr50, Gpr75, Gpr82, Gt(ROSA)26Sor, Hadh,
Hdac4, Hif1an, Hmga2, Hsd11b1, Hspa12a, Ikbke, Impact, Inpp5k, Inppl1, Irx3, Itprid2, Kcna3, Kcnj11, Kmt2d, Lclat1, Lcorl, Ldlr, Lipe, Lncenc1, Lnpep, Lrp3, Lrp6, Lrrc8c, Lyplal1, Maf1,
Mapk13, Mapk8, Mark2, Mark3, Mark4, Mboat4, Mchr1, Mfsd2a, Mir378a, Mogat2, Mpzl3, Mtm1, Ncoa3, Ncor1, Nmur2, Noct, Npc1l1, Nr1h4, Nr2c2, Opa1, Or12d17, Or4m1, P2ry14, Paqr9, Pask,
Pcna, Pde10a, Pgf, Plaat1, Plaat3, Plin1, Plin2, Plppr5, Pnlip, Pnrc2, Pparg, Ppargc1a, Ppp1r3g, Prcp, Prkab1, Prkag2, Prkar2b, Ptpn1, Ptpn11, Pzp, Ranbp2, Rcan2, Rln3, Rmi1, Robo4,
Rock2, Saa3, Samd4, Scd1, Sdc3, Selenon, Sertad2, Sgms2, Sik3, Sis, Slc13a5, Slc25a24, Slc25a25, Slc27a5, Slurp1, Smim20, Socs3, Sra1, Tbc1d1, Tchp, Tmem126b, Tnf, Traj18, Trim72, Trpc4ap,
Trpv1, Ucp1, Vcp, Xaf1, Zbtb22, Zfand5, Zfp217

Gene list: MP_DECREASED_SUSCEPTIBILITY_TO_WEIGHT_GAIN
smaller increase in body weight over time when compared to the average increase in weight on the same diet, with equal energy (calorie) intake
Exact source: MP:0010182
